Organism: Candida albicans SC5314
Source: Gene Ontology annotations
Aspect: cellular component
Evidence codes: IBA biological aspect of ancestor; ISM sequence model

Genes annotated directly (30):
- C1_01720C_A: part of, ISM PMID:20618945
- C1_06300W_A: part of, ISM PMID:20618945
- C1_06310W_A: part of, ISM PMID:20618945
- C1_06490C_A: part of, ISM PMID:20618945
- C1_06830W_A: part of, ISM PMID:20618945
- C1_07320W_A: part of, ISM PMID:20618945
- C1_07450W_A: part of, ISM PMID:20618945
- C1_09560C_A: part of, ISM PMID:20618945
- C1_10130W_A: part of, ISM PMID:20618945
- C1_11780W_A: part of, ISM PMID:20618945
- C1_13500C_A: part of, ISM PMID:20618945
- C2_03580W_A: part of, ISM PMID:20618945
- C2_04610C_A: part of, ISM PMID:20618945
- C2_05880W_A: part of, ISM PMID:20618945
- C2_06560W_A: part of, ISM PMID:20618945
- C2_09540W_A: part of, ISM PMID:20618945
- C3_05820W_A: part of, ISM PMID:20618945
- C4_06520W_A: part of, ISM PMID:20618945
- C5_01030W_A: part of, ISM PMID:20618945
- C5_01150C_A: part of, ISM PMID:20618945
- C5_02850W_A: part of, ISM PMID:20618945
- C6_01540C_A: part of, ISM PMID:20618945
- C7_00540W_A: part of, ISM PMID:20618945
- C7_02190W_A: part of, ISM PMID:20618945
- CR_00450C_A: part of, ISM PMID:20618945
- CR_02470W_A: part of, ISM PMID:20618945
- CR_02660C_A: part of, ISM PMID:20618945
- CR_05350W_A: part of, ISM PMID:20618945
- CR_05470C_A: part of, ISM PMID:20618945
- CR_06600C_A: part of, ISM PMID:20618945

Genes annotated directly: part of, IBA (4):
- CAALFM_C110620WA (pseudouridine synthase)
- GAR1
- NOP10
- NHP2 (snoRNA-binding protein)

GO term: box H/ACA snoRNP complex
A box H/ACA small nucleolar ribonucleoprotein complex located in the nucleolus that catalyzes pseudouridylation of ribosomal RNA residues. The complex is composed of four different core proteins that assemble onto a H/ACA guide RNA scaffold that identifies specific uridines in rRNA for modification during ribosome synthesis.
Identifier: GO:0031429
Synonyms: box H/ACA small nucleolar ribonucleoprotein complex; box H/ACA snoRNP pseudouridylase complex
Parent terms: is a box H/ACA RNP complex; is a nuclear protein-containing complex; is a catalytic complex; part of nucleolus
